intermediate filament cytoskeleton
Mus musculus, Gene Ontology annotations

Cytoskeletal structure made from intermediate filaments, typically organized in the cytosol as an extended system that stretches from the nuclear envelope to the plasma membrane. Some intermediate filaments run parallel to the cell surface, while others traverse the cytosol; together they form an internal framework that helps support the shape and resilience of the cell.

Identifier: GO:0045111
Parent terms: is a cytoskeleton
Child terms with annotated genes: intermediate filament (176); neurofilament cytoskeleton (4); postsynaptic intermediate filament cytoskeleton (4); presynaptic intermediate filament cytoskeleton (3)
Aspect: cellular component
Evidence codes: IDA direct assay; IEA electronic annotation; ISO sequence orthology; ISS sequence or structural similarity

Genes annotated directly (6):
- Bcas3 (BCAS3 microtubule associated cell migration factor): located in, IDA PMID:22300583
- Carmil1 (capping protein regulator and myosin 1 linker 1): located in, ISS
- Carmil2 (capping protein regulator and myosin 1 linker 2): located in, ISS; ISO
- Krt36 (keratin 36): located in, IDA PMID:1385239
- Krt84 (keratin 84): located in, IDA PMID:1385239
- Padi6 (peptidyl arginine deiminase, type VI): located in, IDA PMID:12654293

Genes annotated directly: located in, IEA; ISO (22):
- Des (desmin)
- Disc1 (disrupted in schizophrenia 1)
- Dst (dystonin)
- Evpl (envoplakin)
- Gfap (glial fibrillary acidic protein)
- Katnal2 (katanin p60 subunit A-like 2)
- Krt14 (keratin 14)
- Krt17 (keratin 17)
- Krt19 (keratin 19)
- Krt4 (keratin 4)
- Krt8 (keratin 8)
- Krt80 (keratin 80)
- Nes (nestin)
- Pkn2 (protein kinase N2)
- Plec (plectin)
- Prkce (protein kinase C, epsilon)
- S100a8 (S100 calcium binding protein A8 (calgranulin A))
- Sestd1 (SEC14 and spectrin domains 1)
- Synm (synemin, intermediate filament protein)
- Ttc4 (tetratricopeptide repeat domain 4)
- Vim (vimentin)
- Zbtb35 (zinc finger and BTB domain containing 35)

Genes annotated directly: located in, ISO (33):
Mmp14, Exd2, Krt20, Mtrr, Eppk1, Dtna, Krt13, Hsdl1, Nol9, Clk3, Krt6a, Ing4, Nefm, S100a9, Gm5849, Phldb2, Nr1i2, Krt7, Sap30bp, Pfdn5, Ndor1, Krt2, Stn1, Syne2, Gm5478,
Gm5414, Krt6b, Hoxa13, Slc1a6, Usp10, Smarca2, Syce1l, Krt15

Further genes annotated to more specific terms (152):
Dyrk1a, Krtap5-25, Krtap4-26, Vmac, Krt35, Krtap31-3, Gja1, Prph, Bfsp1, Krtap4-21, Lmnb2, Nefl, Krtap10-10, Krt76, Krtap1-4, Krt82, Krtap10-23, Nme2, Krtap27-1, Krtap10-22, Ppl, Krtap26-1, Mns1, Hspa8, Krtap4-24,
Krtap10-34, Nme1, Krt33a, Krt75, Krt42, Krtap12-23, Krtap9-21, Krtap4-7, Dmd, Krtap13-24, Krtap9-5, Krt12, Krtap4-1, Krtap3-1, Krt72, Krtap13-21, Ina, Krtap4-9, Krtap10-28, Krt79, Krtap9-1, Krt83, Krtap13, Jup, Krtap4-8,
Krtap10-33, Gm11939, Krt25, Tlk2, Krtap12-22, Krtap13-1, Bfsp2, Krtap10-21, Csnk1a1, Krtap16-1, Myo5a, Dsp, Krt90, Gsn, Shank2, Krtap9-3, Krtap3-2, Krt33b, Krtap13-23, Pcp4, Krt10, Krt9, Gper1, Krtap31-1, Krtap12-1,
Krt28, Krt78, Krtap12-20, Upp2, Casp14, Krtap10-4, Rtn2, Krt39, Krt86, Krt77, Cldn11, 2310079G19Rik, Nrp1, Krtap10-31, Eif6, Krt85, Krtap4-2, Ndel1, Krt34, Krtap9-20, Krtap13-20, Krtap10-27, Narf, Pkp2, Krtap10-26,
Krtap12-21, Htr2a, Krtap10-30, Lmna, Krtap10-35, Lmnb1, Krt87, Krtap4-22, Krtap4-25, Rad51, Krtap10-32, Ldlrap1, Krtap4-6, Krt40, Krt81, Krt1, Sack1h, Krt27, Krtap1-3, Krtap4-16, Krt31, Tchp, Krt71, Krtap9-22, Sync,
Krtap4-27, Krtap4-23, Krt5, Adora2a, Krtap13-22, Lmntd2, Krtap3-3, Krtap11-1, Bbln, Slc1a4, Krtap10-24, Krt16, Krtap24-1, Krtap31-2, Krtap1-5, Krtap4-20, Krt23, Krt32, Macf1, Krt26, Nefh, Krt24, Nav2, Krt18, Krt73,
Krtap4-13, Fbf1
